Gene-disease associations from all sources, text mining included, DisGeNET
Organism: Homo sapiens

Allergy to fruit: HLA-DQB1, HLA-DRB1, RBM45
Allergy to metal: COX2, PTGS2, MTCO2P12
Allergy to sting: ACE
Allergy to vaccine: SLC26A5
Allogenic disease: PDE6A, PDE6B
Allograft Thrombosis: F8
Alloimmune neonatal neutropenia: FCGR3B, FCGR3A, CD177
Alloimmune thrombocytopenia: ITGA2, THPO
Alopecia congenita keratosis palmoplantaris: GJA1
Alopecia universalis congenita: HR
Alopecia, Neurologic Defects, and Endocrinopathy Syndrome: RBM28, LINC01672
Alopecia-Mental Retardation Syndrome 1: AHSG
Alpha carotene level: PRKCE
Alpha ketoadipic aciduria: DHTKD1
Alpha thalassemia intermedia: HBA1, HBA2, PC
Alpha thalassemia minor: HBA1, HBA2
Alpha-2-antiplasmin deficiency: SERPINF1, SERPINF2
Alpha-Aminoadipic Semialdehyde Deficiency Disease: AASS
Alpha-B Crystallinopathy: CRYAB
Alpha-EEG: RAI1
Alpha-Methylacyl-CoA Racemase Deficiency: AMACR, C1QTNF3-AMACR, AR, HSD17B4, KRT7
Alpha-Thalassemia Mental Retardation Syndrome, Deletion-Type: HBA1, HBA2, SOX8
Alpha-Thalassemia Myelodysplasia Syndrome: ATRX, HBA1, HBA2, RUNX1
Alpha-aminoadipic aciduria: DHTKD1
Alpha-thalassemia/mental retardation syndrome (301040) is an allelic disorder: HBA1, HBA2
Alphaviral infection: CD74, CCR2
Alport Syndrome, Autosomal Dominant: COL4A3, COL4A4, COL4A5, MYH9, NPHS2
Alport Syndrome, Mental Retardation, Midface Hypoplasia, and Elliptocytosis: ACSL4, AMMECR1, KCNE5, AMMEC
Alport syndrome, dominant type: COL4A3, COL4A4
Alport syndrome, recessive type: COL4A3, COL4A4, MPV17
Altered bowel function: OR2AG1
Alternating Exotropia: MTOR
Alternating esotropia: APC, DPP6, COG8
Altman type IV sacrococcygeal teratoma: MNX1
Aluminum intoxication: BCHE
Alveolar bone loss around teeth: C1R
Alveolar pyorrhea: CTSC, PON1
Alveolar ridge abnormality: EVC, EVC2
Alveolar ridge overgrowth: DHCR24, TBX15, RBM10, OFD1, ZNF292
Alveolar soft part sarcoma metastatic: MME
